Phenotype: Absent muscle dystrophin expression
Species: Homo sapiens
Database: Human Phenotype Ontology gene annotations
Description: Lack of dystrophin in muscle tissue. Immunohistochemistry reveals absent dystrophin protein in the muscle biopsy.
Identifier: HP:0030097
Parent terms: is a Abnormal muscle fiber dystrophin expression

Genes with this phenotype in their diseases (1):
- DMD (dystrophin): Symptomatic form of muscular dystrophy of Duchenne and Becker in female carriers (ORPHA:206546, occasional)
